Organism: Drosophila melanogaster
Source: Alliance of Genome Resources curated wild-type expression
Further genes annotated only to more specific terms: 1156

Genes expressed here (242):
- abd-A: (embryonic stage 16, immunohistochemistry) PMID:12397110
- Abd-B: (embryonic stage 11, in situ reporter) PMID:7600996
- Act57B: (embryonic stage 8, RNA in situ) PMID:8816799; (late extended germ band stage, RNA in situ) PMID:8816799; 17 more
- Adat1: (embryonic stage 8, RNA in situ) PMID:10629039; (embryonic stage 10, RNA in situ) PMID:10629039; 4 more
- Ama: (embryonic stage 8, immunohistochemistry) PMID:3141062
- anon-82Aa: (embryonic stage 12, RNA in situ) PMID:10704843; (embryonic stage 15, RNA in situ) PMID:10704843; 9 more
- aop: (embryonic stage 11, immunohistochemistry) PMID:10079364
- aos: (embryonic stage 10, RNA in situ) PMID:10349622
- ap: (embryonic stage 12, RNA in situ) PMID:1524829; (embryonic stage 11, RNA in situ) PMID:1524829; 2 more
- Apc2: (embryonic stage, immunohistochemistry) PMID:10473121
- aPKC: (embryonic stage 8, RNA in situ) PMID:10995441; (embryonic stage 6, RNA in situ) PMID:10995441; 1 more
- app: (embryonic stage, RNA in situ) PMID:18719403
- apt: (embryonic stage 9, RNA in situ) PMID:10072779; (embryonic stage 8, RNA in situ) PMID:10072779
- Apt1: (embryonic stage, RNA in situ) PMID:18719403
- ara: (embryonic stage 10, immunohistochemistry) PMID:24086746
- arm: (embryonic stage, immunohistochemistry) PMID:2225066
- asRNA:CR46453: (embryonic stage, RNA in situ) PMID:30393032
- asRNA:CR46469: (embryonic stage 9, RNA in situ) PMID:30393032
- asRNA:CR46470: (embryonic stage 8, RNA in situ) PMID:30393032
- asRNA:CR46473: (embryonic stage 11, RNA in situ) PMID:30393032; (embryonic stage 12, RNA in situ) PMID:30393032
- ATPsynbeta: (embryonic stage 9, RNA in situ) PMID:16120280; (embryonic stage 11, RNA in situ) PMID:16120280; 3 more
- Aven: (embryonic stage 8, RNA in situ) PMID:21368576; (embryonic stage 7, RNA in situ) PMID:21368576; 1 more
- bap: (embryonic stage, northern) PMID:8101173; (embryonic stage 10, immunohistochemistry) PMID:11076769
- be: (dorsal closure stage, RNA in situ) PMID:8816799; (embryonic stage 14, RNA in situ) PMID:8816799; 14 more
- beta-Spec: (embryonic stage, RNA in situ) PMID:7925008
- betaTub60D: (dorsal closure stage, RNA in situ) PMID:3125412; (embryonic stage 11, RNA in situ) PMID:3125412; 9 more
- bib: (embryonic stage 11, RNA in situ) PMID:1692392; (embryonic stage 12, RNA in situ) PMID:1692392; 2 more
- bic: (extended germ band stage, RNA in situ) PMID:10631177
- blow: (embryonic stage 10, RNA in situ) PMID:9087441; (embryonic stage 11, RNA in situ) PMID:20617173
- brk (brinker): (embryonic stage 10, RNA in situ) PMID:10393112
- Buffy: (embryonic stage 13, RNA in situ) PMID:10801447; (embryonic stage 12, RNA in situ) PMID:10801447
- CadN: (embryonic stage 13, RNA in situ) PMID:8816799; (late extended germ band stage, RNA in situ) PMID:8816799; 26 more
- capt: (embryonic stage 13, immunohistochemistry) PMID:12441051; (embryonic stage 12, immunohistochemistry) PMID:12441051
- caup: (embryonic stage 10, immunohistochemistry) PMID:24086746
- CG14687: (embryonic stage 12, RNA in situ) PMID:20617173
- CG31776: (embryonic stage 9, RNA in situ) PMID:16251381; (embryonic stage 11, RNA in situ) PMID:16251381; 1 more
- CG5080 (uncharacterized protein): (embryonic stage 14, RNA in situ) PMID:20617173
- CG9416: (embryonic stage 12, RNA in situ) PMID:20617173
- ci: (embryonic stage, RNA in situ) PMID:2166702
- cno: (embryonic stage 10, immunohistochemistry) PMID:17183697
- Crk: (embryonic stage 7, northern) PMID:10072777; (embryonic stage 6, northern) PMID:10072777
- croc: (embryonic stage 11, RNA in situ) PMID:7489720; (embryonic stage 9, immunohistochemistry) PMID:7489720; 3 more
- cta: (embryonic stage, RNA in situ) PMID:1899050
- CycA: (embryonic stage 9, in situ reporter) PMID:9409832; (embryonic stage 7, in situ reporter) PMID:9409832; 2 more
- CycE: (embryonic stage, in situ reporter)
- CYLD: (embryonic stage 7, immunohistochemistry) PMID:17553907
- Cyp310a1: (embryonic stage 12, RNA in situ) PMID:8816799; (embryonic stage 10, RNA in situ) PMID:8816799; 14 more
- Dab: (embryonic stage 12, immunohistochemistry) PMID:7680635; (extended germ band stage, transcript expression) PMID:7680635
- dap: (embryonic stage, RNA in situ) PMID:8980229
- daw: (embryonic stage 13, RNA in situ) PMID:18820452; (embryonic stage 11, RNA in situ) PMID:18820452; 8 more
- Debcl: (embryonic stage 11, RNA in situ) PMID:10801447
- Dg: (embryonic stage 10, immunohistochemistry) PMID:18820475; (embryonic stage 9, immunohistochemistry) PMID:18820475
- Dgkepsilon: (embryonic stage 9, RNA in situ) PMID:11336805
- Dis3: (embryonic stage 7, immunohistochemistry) PMID:15704111; (embryonic stage 13, immunohistochemistry) PMID:15704111; 12 more
- dl: (embryonic stage 8, immunohistochemistry) PMID:2598265; (extended germ band stage, immunohistochemistry) PMID:2598265; 10 more
- dmGlut: (embryonic stage, in situ reporter)
- Dnaaf5: (embryonic stage 12, RNA in situ) PMID:25232951
- Doa: (embryonic stage 11, immunohistochemistry) PMID:11014821; (embryonic stage 10, RNA in situ) PMID:11014821; 2 more
- Doc1: (embryonic stage 11, immunohistochemistry) PMID:12783790; (embryonic stage 16, immunohistochemistry) PMID:12783790; 9 more
- Doc2: (embryonic stage 10, immunohistochemistry) PMID:12783790; (embryonic stage 15, immunohistochemistry) PMID:12783790; 9 more
- Doc3: (embryonic stage, immunohistochemistry) PMID:12783790; (embryonic stage 16, immunohistochemistry) PMID:12783790; 9 more
- E(spl)m2-BFM (Enhancer of split m2, Bearded family member): (embryonic stage 10, RNA in situ) PMID:10072784; (embryonic stage 11, RNA in situ) PMID:10072784
- E(spl)m4-BFM: (embryonic stage 13, RNA in situ) PMID:10072784; (embryonic stage 11, northern) PMID:16453817; 14 more
- E(spl)m5-HLH: (embryonic stage 12, northern) PMID:16453817; (embryonic stage 11, northern) PMID:16453817
- E(spl)m7-HLH: (embryonic stage 12, northern) PMID:16453817; (embryonic stage 11, northern) PMID:16453817; 1 more
- E(spl)m8-HLH: (embryonic stage 12, northern) PMID:16453817; (embryonic stage 11, northern) PMID:16453817
- E(spl)malpha-BFM: (embryonic stage 14, RNA in situ) PMID:10072784; (early extended germ band stage, RNA in situ) PMID:10072784; 12 more
- E2f1: (embryonic stage 11, RNA in situ) PMID:8674433; (embryonic stage 10, RNA in situ) PMID:8674433; 3 more
- Egfr: (embryonic stage 9, RNA in situ) PMID:1674921; (embryonic stage 9, immunohistochemistry) PMID:2226203; 20 more
- emc: (embryonic stage 7, northern) PMID:7947322; (embryonic stage 8, northern) PMID:7947322; 9 more
- Ephrin: (gastrula stage, immunohistochemistry) PMID:12183373
- eve: (embryonic stage 10, immunohistochemistry) PMID:8575330; (embryonic stage 11, immunohistochemistry) PMID:8575330
- eya: (embryonic stage 10, in situ reporter) PMID:19217429; (embryonic stage 10, RNA in situ) PMID:19217429
- Fer1HCH: (embryonic stage 10, RNA in situ) PMID:17603097; (embryonic stage 9, RNA in situ) PMID:17603097; 1 more
- Fer2LCH (Ferritin 2 light chain homologue): (embryonic stage 9, RNA in situ) PMID:17603097; (embryonic stage 11, RNA in situ) PMID:17603097; 1 more
- Fmr1: (embryonic stage 11, immunohistochemistry) PMID:11046149
- FoxL1: (embryonic stage, transcript expression) PMID:1356269
- ftz: (embryonic stage 10, in situ reporter) PMID:2887293; (extended germ band stage, in situ reporter) PMID:2571934; 2 more
- fus: (embryonic stage 11, RNA in situ) PMID:11133153
- fz4: (embryonic stage 11, RNA in situ) PMID:11335117; (embryonic stage 12, RNA in situ) PMID:11335117
- galectin (galectin): (embryonic stage 9, northern) PMID:11809773; (early extended germ band stage, northern) PMID:11809773; 3 more
- gbb: (embryonic stage 15, immunohistochemistry) PMID:1601181; (embryonic stage 7, RNA in situ) PMID:1601181; 28 more
- Gcn2 (Gcn2): (embryonic stage 10, northern) PMID:9139706; (embryonic stage 8, northern) PMID:9139706; 3 more
- gol: (late extended germ band stage, RNA in situ) PMID:16453795; (embryonic stage 13, RNA in situ) PMID:16453795; 5 more
- gsb: (embryonic stage 10, immunohistochemistry) PMID:8375335; (embryonic stage 10, RNA in situ) PMID:3123319; 4 more
- H: (embryonic stage, transcript expression) PMID:1419850; (embryonic stage, transcript expression) PMID:1516831; 2 more
- hb: (embryonic stage 5, in situ reporter) PMID:2846287; (embryonic stage 6, in situ reporter) PMID:2846287
- Him: (embryonic stage 11, RNA in situ) PMID:17702578; (embryonic stage 10, RNA in situ) PMID:17702578; 1 more
- Hip14: (embryonic stage, RNA in situ) PMID:18719403
- hll: (embryonic stage 9, RNA in situ) PMID:8816799; (embryonic stage 6, RNA in situ) PMID:8816799; 14 more
- hoip: (embryonic stage 9, RNA in situ) PMID:23942517
- how: (embryonic stage 12, RNA in situ) PMID:9118803; (embryonic stage 12, protein expression) PMID:9169854; 92 more
- hry: (embryonic stage 9, in situ reporter) PMID:28305477; (embryonic stage 9, in situ reporter) PMID:8223268; 23 more
- Hs6st: (embryonic stage 8, RNA in situ) PMID:11278892; (embryonic stage 7, RNA in situ) PMID:11278892; 1 more
- htl: (embryonic stage 5, in situ reporter) PMID:15075295; (embryonic stage 12, RNA in situ) PMID:12729556; 13 more
- if: (dorsal closure stage, immunohistochemistry) PMID:2961459; (embryonic stage 6, RNA in situ) PMID:2961459; 22 more
- Ilk: (embryonic stage 6, RNA in situ) PMID:11238456; (embryonic stage 12, RNA in situ) PMID:11238456; 9 more
- Ilp2: (dorsal closure stage, RNA in situ) PMID:11250149; (embryonic stage 16, RNA in situ) PMID:11250149; 4 more
- Ilp4: (extended germ band stage, RNA in situ) PMID:8816799; (embryonic stage 15, RNA in situ) PMID:8816799; 25 more
- Itpr: (embryonic stage 9, immunohistochemistry) PMID:7556937
- jeb: (embryonic stage 11, in situ reporter) PMID:11701128
- kirre: (embryonic stage 6, RNA in situ) PMID:10943839; (embryonic stage 7, RNA in situ) PMID:10943839; 1 more
- kis: (embryonic stage, in situ reporter)
- KP78b: (extended germ band stage, immunohistochemistry) PMID:12097338; (embryonic stage 12, RNA in situ) PMID:12097338
- l(2)00297: (embryonic stage, in situ reporter)
- l(2)01482: (embryonic stage 15, in situ reporter); (embryonic stage 17, in situ reporter); 12 more
- La (La autoantigen-like): (embryonic stage 9, northern) PMID:8035794; (embryonic stage 11, northern) PMID:8035794; 12 more
- LanA: (embryonic stage 12, RNA in situ) PMID:1425586; (embryonic stage 11, RNA in situ) PMID:1425586; 1 more
- LanB1: (embryonic stage 12, RNA in situ) PMID:1425586; (embryonic stage 11, RNA in situ) PMID:1425586
- LanB2: (embryonic stage 12, RNA in situ) PMID:1425586; (embryonic stage 11, RNA in situ) PMID:1425586; 1 more
- larp: (embryonic stage 8, RNA in situ) PMID:10878606; (embryonic stage 8, immunohistochemistry) PMID:10878606
- lilli (lilliputian): (embryonic stage, in situ reporter)
- lin (lines): (embryonic stage, RNA in situ) PMID:10837029
- lmd: (embryonic stage 5, RNA in situ) PMID:8816799; (extended germ band stage, RNA in situ) PMID:8816799; 16 more
- lncRNA:CR45138: (embryonic stage 10, RNA in situ) PMID:30393032
- lola: (embryonic stage 11, RNA in situ) PMID:12897787; (embryonic stage 17, RNA in situ) PMID:8050351; 9 more
- ltl: (embryonic stage 10, RNA in situ) PMID:8816799; (embryonic stage 13, RNA in situ) PMID:8816799; 14 more
- maf-S: (embryonic stage 8, RNA in situ) PMID:10952900
- mam: (gastrula stage, RNA in situ) PMID:1901287; (embryonic stage 8, immunohistochemistry) PMID:1901287
- Manf: (embryonic stage 12, immunohistochemistry) PMID:19164766; (embryonic stage 12, RNA in situ) PMID:19164766
- Marf (Mitochondrial assembly regulatory factor): (embryonic stage 11, RNA in situ) PMID:12128227
- mav: (embryonic stage 7, RNA in situ) PMID:10906462; (embryonic stage 9, RNA in situ) PMID:10906462; 1 more
- Max: (embryonic stage, northern) PMID:8929412
- Mdr49: (embryonic stage 8, RNA in situ) PMID:19213920; (embryonic stage 7, RNA in situ) PMID:19213920; 5 more
- Med: (embryonic stage 7, RNA in situ) PMID:9502724
- Mef2: (embryonic stage 9, RNA in situ) PMID:8052612; (embryonic stage 11, in situ reporter) PMID:9882489; 31 more
- miple2: (embryonic stage 11, RNA in situ) PMID:16220264
- mir-1 (mir-1 stem loop): (embryonic stage 8, RNA in situ) PMID:16249329; (embryonic stage 8, RNA in situ) PMID:16330759; 18 more
- mir-184 (mir-184 stem loop): (embryonic stage 8, RNA in situ) PMID:16330759; (embryonic stage 9, RNA in situ) PMID:16330759; 3 more
- mir-316 (mir-316 stem loop): (embryonic stage 9, RNA in situ) PMID:16330759; (early extended germ band stage, RNA in situ) PMID:16330759; 3 more
- mirr: (embryonic stage 10, immunohistochemistry) PMID:24086746; (embryonic stage 11, immunohistochemistry) PMID:24086746; 1 more
- Mkp3: (embryonic stage 7, RNA in situ) PMID:15704110
- Mmp2: (embryonic stage 10, RNA in situ) PMID:12530966; (embryonic stage 12, RNA in situ) PMID:12530966; 1 more
- Moca-cyp: (embryonic stage 10, immunohistochemistry) PMID:12154086; (embryonic stage 9, immunohistochemistry) PMID:12154086; 6 more
- mod: (embryonic stage 11, RNA in situ) PMID:12834864; (embryonic stage 9, immunohistochemistry) PMID:1425581; 1 more
- ms(3)98B: (embryonic stage, in situ reporter)
- mth: (embryonic stage 8, RNA in situ) PMID:22711569
- mthl1: (embryonic stage 8, RNA in situ) PMID:22711569; (embryonic stage 6, RNA in situ) PMID:22711569; 3 more
- mthl11: (embryonic stage 8, RNA in situ) PMID:22711569
- Myc (Myc): (embryonic stage 17, northern) PMID:8929412; (embryonic stage 9, northern) PMID:8929412; 9 more
- Ndae1: (embryonic stage 6, RNA in situ) PMID:10827195
- Ndg: (embryonic stage 11, RNA in situ) PMID:30567930; (embryonic stage 12, RNA in situ) PMID:30567930
- nes: (embryonic stage 10, northern) PMID:10446276; (embryonic stage 11, northern) PMID:10446276; 5 more
- NetA: (embryonic stage 9, RNA in situ) PMID:20223758; (embryonic stage 11, RNA in situ) PMID:20223758; 1 more
- NetB: (embryonic stage 10, RNA in situ) PMID:20223758; (embryonic stage 9, RNA in situ) PMID:20223758; 2 more
- neur: (embryonic stage 8, in situ reporter) PMID:9409832; (embryonic stage 9, in situ reporter) PMID:9409832; 6 more
- nop5: (embryonic stage 8, RNA in situ) PMID:10640717; (embryonic stage 11, transcript expression) PMID:10640717
- Notum: (embryonic stage, RNA in situ) PMID:22115527
- Nrt (Neurotactin): (embryonic stage 10, immunohistochemistry) PMID:2120047; (embryonic stage 8, immunohistochemistry) PMID:2120047; 5 more
- Nsf2: (embryonic stage 11, RNA in situ) PMID:7624376; (embryonic stage 8, RNA in situ) PMID:7624376; 3 more
- Nup154: (embryonic stage 8, northern) PMID:10511559; (embryonic stage 9, northern) PMID:10511559
- Oda: (embryonic stage 9, northern) PMID:8878684; (embryonic stage 7, northern) PMID:8878684; 4 more
- opa: (embryonic stage 6, RNA in situ) PMID:7781900
- orb2: (embryonic stage 12, immunohistochemistry) PMID:21900268
- Orct: (embryonic stage, in situ reporter)
- p53: (embryonic stage 10, northern) PMID:10778859; (embryonic stage 10, RNA in situ) PMID:10778859
- pb: (embryonic stage 11, immunohistochemistry) PMID:2850265
- pbl: (embryonic stage 11, RNA in situ) PMID:10640710; (embryonic stage 12, RNA in situ) PMID:10640710
- Pex14: (embryonic stage 8, RNA in situ) PMID:32191843; (embryonic stage 6, RNA in situ) PMID:32191843; 1 more
- pit: (gastrula stage, RNA in situ) PMID:9716523
- Pka-C3: (embryonic stage 9, in situ reporter) PMID:8601490
- pnt: (embryonic stage 10, RNA in situ) PMID:8223245; (embryonic stage 10, RNA in situ) PMID:1577186; 16 more
- pont: (embryonic stage 6, RNA in situ) PMID:11080158; (embryonic stage 7, RNA in situ) PMID:11080158; 1 more
- Poxm: (embryonic stage, RNA in situ) PMID:2573516
- Ppn: (embryonic stage 10, RNA in situ) PMID:12666201
- prg: (embryonic stage 13, RNA in situ) PMID:28011160; (embryonic stage 14, immunohistochemistry) PMID:28011160; 2 more
- Ptp4E (Protein tyrosine phosphatase 4E): (embryonic stage 8, RNA in situ) PMID:18237413
- put (punt): (embryonic stage 9, immunohistochemistry) PMID:8415726; (embryonic stage 8, immunohistochemistry) PMID:8415726; 12 more
- pyr (pyramus): (embryonic stage 11, RNA in situ) PMID:15075295; (embryonic stage 10, RNA in situ) PMID:15075295
- Rca1 (Regulator of cyclin A1): (embryonic stage 8, RNA in situ) PMID:9000053; (embryonic stage 9, RNA in situ) PMID:9000053
- rept: (embryonic stage 7, RNA in situ) PMID:11080158; (embryonic stage 8, RNA in situ) PMID:11080158; 1 more
- retn: (embryonic stage 6, RNA in situ) PMID:8622680; (embryonic stage 6, immunohistochemistry) PMID:8622680; 8 more
- rgr (regular): (embryonic stage 11, RNA in situ) PMID:11988018
- rho: (embryonic stage 10, in situ reporter) PMID:10704844; (embryonic stage, in situ reporter) PMID:1325394; 1 more
- RhoL: (embryonic stage 12, RNA in situ) PMID:20495554; (embryonic stage 12, RNA in situ) PMID:8816799; 15 more
- rl: (embryonic stage 8, immunohistochemistry) PMID:9342046; (embryonic stage, immunohistochemistry) PMID:9809073; 1 more
- Rnp4F: (embryonic stage 6, RNA in situ) PMID:17582706
- rost: (embryonic stage 13, northern) PMID:9230076; (embryonic stage 12, northern) PMID:9230076; 1 more
- rst: (embryonic stage 11, RNA in situ) PMID:7503814; (embryonic stage 12, RNA in situ) PMID:11684659
- RtGEF: (embryonic stage 10, RNA in situ) PMID:9073073; (embryonic stage 11, RNA in situ) PMID:9073073
- ry: (embryonic stage 10, RNA in situ) PMID:2612903; (embryonic stage 9, RNA in situ) PMID:2612903
- RyR: (embryonic stage 11, RNA in situ) PMID:10811919; (embryonic stage 11, RNA in situ) PMID:1338312; 20 more
- scramb2: (embryonic stage 12, RNA in situ) PMID:15304339; (embryonic stage 13, RNA in situ) PMID:15304339
- Sdc: (embryonic stage, RNA in situ) PMID:16254604; (embryonic stage 7, RNA in situ) PMID:21565181
- Sema5c: (embryonic stage 11, RNA in situ) PMID:11458392; (embryonic stage 11, immunohistochemistry) PMID:11458392
- sgg: (embryonic stage 5, in situ reporter) PMID:32760087; (embryonic stage 7, RNA in situ) PMID:2113617; 9 more
- sgl: (extended germ band stage, RNA in situ) PMID:9272947
- shg: (embryonic stage, in situ reporter)
- shn: (embryonic stage 7, RNA in situ) PMID:7588072; (embryonic stage 9, RNA in situ) PMID:7774017; 10 more
- side-III: (embryonic stage, RNA in situ) PMID:28829740
- Six4: (embryonic stage 9, RNA in situ) PMID:10381573; (embryonic stage 10, RNA in situ) PMID:10381573
- Sk1: (embryonic stage 10, RNA in situ) PMID:15304339; (embryonic stage 7, RNA in situ) PMID:15304339; 5 more
- Sk2: (embryonic stage 13, RNA in situ) PMID:15304339; (embryonic stage 12, RNA in situ) PMID:15304339
- sktl: (embryonic stage, northern) PMID:9347916; (embryonic stage 13, RNA in situ) PMID:9832529
- sls: (embryonic stage 11, RNA in situ) PMID:10629221
- Smox: (embryonic stage 14, RNA in situ) PMID:9887103; (extended germ band stage, RNA in situ) PMID:9887103; 14 more
- Smyd4-2: (embryonic stage 10, RNA in situ) PMID:18714374; (embryonic stage 10, RNA in situ) PMID:26230726
- Smyd4-3: (embryonic stage 11, RNA in situ) PMID:26230726
- sna: (embryonic stage 5, RNA in situ) PMID:16249329; (blastoderm stage, immunohistochemistry) PMID:8119127; 5 more
- sns: (embryonic stage 12, RNA in situ) PMID:20617173
- Socs36E: (embryonic stage 11, RNA in situ) PMID:12101419; (embryonic stage 9, RNA in situ) PMID:12101419; 3 more
- sog: (embryonic stage 5, immunohistochemistry) PMID:11782317
- SPARC: (embryonic stage 6, RNA in situ) PMID:18445681; (embryonic stage 9, RNA in situ) PMID:18445681; 5 more
- spdo: (embryonic stage, RNA in situ) PMID:12919675
- spi: (embryonic stage, transcript expression) PMID:1644292; (embryonic stage, protein expression) PMID:1644292
- Sps1 (Selenophosphate synthetase 1): (embryonic stage 8, RNA in situ) PMID:9398525; (embryonic stage 6, RNA in situ) PMID:9398525; 14 more
- srp (serpent): (embryonic stage 12, immunohistochemistry) PMID:11841504; (embryonic stage 11, immunohistochemistry) PMID:11841504
- Stat92E: (embryonic stage 13, in situ reporter) PMID:19217429; (late extended germ band stage, in situ reporter) PMID:19217429; 10 more
- stck: (embryonic stage 10, RNA in situ) PMID:9885243
- stg: (embryonic stage, in situ reporter); (embryonic stage 8, in situ reporter) PMID:10101114; 3 more
- stumps: (embryonic stage 4, immunohistochemistry) PMID:12097338; (blastoderm stage, immunohistochemistry) PMID:12097338; 37 more
- sug (sugarbabe): (embryonic stage 12, RNA in situ) PMID:20617173
- Syx1A: (embryonic stage 9, immunohistochemistry) PMID:8978057
- Taf10b (TBP-associated factor 10b): (embryonic stage 9, immunohistochemistry) PMID:10669741
- Ten-m: (embryonic stage 12, immunohistochemistry) PMID:7514504; (embryonic stage 11, immunohistochemistry) PMID:7514504; 1 more
- ths: (embryonic stage 10, RNA in situ) PMID:15075295; (embryonic stage 11, RNA in situ) PMID:15075295
- tin: (embryonic stage 11, immunohistochemistry) PMID:9362473; (embryonic stage 10, in situ reporter) PMID:10660673; 9 more
- tkv (thickveins): (embryonic stage 8, RNA in situ) PMID:7720555; (embryonic stage 8, RNA in situ) PMID:7958946; 13 more
- Tm2: (embryonic stage 13, in situ reporter) PMID:8405675
- Tom: (early extended germ band stage, northern) PMID:10662650; (embryonic stage 8, northern) PMID:10662650; 5 more
- Traf4: (embryonic stage 7, immunohistochemistry) PMID:21986496; (embryonic stage 6, immunohistochemistry) PMID:21986496; 1 more
- Trap1: (embryonic stage 10, RNA in situ) PMID:10960787; (embryonic stage 7, RNA in situ) PMID:10960787; 2 more
- trio: (embryonic stage 7, RNA in situ) PMID:10798396; (embryonic stage 9, RNA in situ) PMID:10798396; 1 more
- trr: (embryonic stage, RNA in situ) PMID:10354481
- ttk: (embryonic stage 9, RNA in situ) PMID:2104801; (embryonic stage 11, RNA in situ) PMID:2104801; 1 more
- twi: (embryonic stage 10, immunohistochemistry) PMID:3416836; (embryonic stage 9, immunohistochemistry) PMID:3416836; 30 more
- Ubc7: (embryonic stage 7, immunohistochemistry) PMID:10880487; (embryonic stage 8, immunohistochemistry) PMID:10880487; 1 more
- Ubx: (embryonic stage 16, immunohistochemistry) PMID:12397110; (embryonic stage 11, in situ reporter) PMID:7600996
- Unc-115a (Uncoordinated 115a): (embryonic stage 6, RNA in situ) PMID:17505850
- unc-5 (unc-5): (embryonic stage 6, RNA in situ) PMID:11719202; (embryonic stage 10, RNA in situ) PMID:11719202; 10 more
- und: (gastrula stage, RNA in situ) PMID:10354468
- VepD: (embryonic stage 13, RNA in situ) PMID:8816799; (embryonic stage 12, RNA in situ) PMID:8816799; 14 more
- vkg: (embryonic stage, in situ reporter)
- vn: (embryonic stage 10, RNA in situ) PMID:10588875; (embryonic stage 9, RNA in situ) PMID:10588875
- wg: (third instar larval stage, immunohistochemistry) PMID:11740944
- wgn: (embryonic stage 8, RNA in situ) PMID:12894227; (embryonic stage 12, RNA in situ) PMID:12894227; 5 more
- Wnt5: (embryonic stage 10, northern) PMID:1425336; (embryonic stage 14, northern) PMID:1425336; 11 more
- woc: (embryonic stage 11, RNA in situ) PMID:10993670; (embryonic stage 10, RNA in situ) PMID:10993670; 1 more
- wupA: (embryonic stage 15, RNA in situ) PMID:1899228
- zen: (embryonic stage 7, in situ reporter) PMID:2612903; (embryonic stage 8, in situ reporter) PMID:2612903; 2 more
- zfh1: (embryonic stage, RNA in situ) PMID:1680377; (embryonic stage, immunohistochemistry) PMID:1680377
- zip: (embryonic stage 8, RNA in situ) PMID:16453795

Structure: mesoderm
Middle germ layer of the embryo (between ectoderm and endoderm) following gastrulation (Campos-Ortega and Hartenstein, 1997). Shortly after its formation, its cells undergo mitosis and it loses its regular epithelial architecture (Campos-Ortega and Hartenstein, 1997). In stage 9 it reorganizes into a regular monolayer of cuboidal cells that lines the ectoderm (Campos-Ortega and Hartenstein, 1997). At the end of stage 10 further cell divisions disrupt this structure and its cells reform into two layers in stage 11 (Campos-Ortega and Hartenstein, 1997). It finally splits up into separate cell masses in late stage 11 (Campos-Ortega and Hartenstein, 1997). Its derivatives include the muscles, heart and fat body (Campos-Ortega and Hartenstein, 1997).
Identifier: FBbt:00000126
Parent terms: is a germ layer
Child terms with annotated genes: head mesoderm (882); trunk mesoderm (1125); caudal mesoderm (127)
